# DG(18:1n9/0:0/20:3n9)

Organism: Homo sapiens
Source: Harmonizome dataset HMDB Metabolites of Enzymes
Set type: metabolite
Association: protein-metabolite associations by manual literature curation
Measurement: association by literature curation

Genes (108):
AGK, AKAP13, ARAF, ARHGAP29, ARHGAP45, ARHGEF2, ARHGEF28, AWAT1, AWAT2, BRAF, CDC42BPA, CDC42BPB, CDC42BPG, CDIPT, CDS1, CDS2, CEL, CHPT1, CIT, DAGLA, DAGLB, DEF8, DGAT1, DGAT2, DGAT2L6,
DGKA, DGKB, DGKD, DGKE, DGKG, DGKH, DGKI, DGKK, DGKQ, GAL3ST1, GMIP, KSR1, KSR2, LIPC, LIPE, LIPF, LIPG, LPL, MOGAT1, MOGAT2, MOGAT3, MYO9B, PCYT1A, PGS1, PITPNM1,
PLCB1, PLCB2, PLCB3, PLCB4, PLCD1, PLCD3, PLCD4, PLCE1, PLCG1, PLCG2, PLCH1, PLCH2, PLCZ1, PLEKHM1, PLEKHM3, PLPP1, PLPP2, PLPP3, PNLIP, PNLIPRP1, PNLIPRP2, PNLIPRP3, PNPLA2, PNPLA3, PNPLA4,
PRKCA, PRKCB, PRKCD, PRKCE, PRKCG, PRKCH, PRKCI, PRKCQ, PRKCZ, PRKD1, PRKD2, PRKD3, RAF1, RAPGEF2, RASGRP1, RASGRP2, RASGRP4, RASSF1, ROCK1, ROCK2, SGMS1, SGMS2, SLC27A1, STAC3, TNS2,
TRPC3, TRPC6, TRPC7, UNC13A, UNC13B, UNC13C, VAV2, VAV3

Link: http://www.hmdb.ca/metabolites/HMDB56199
